Organism: Caenorhabditis elegans
Source: Alliance of Genome Resources disease annotations
Evidence codes: IEA electronic annotation

Associated genes (1):
- tmie-1 (Transmembrane inner ear): implicated via orthology, IEA based on TMIE (Hsa)

Disease: autosomal recessive nonsyndromic deafness 6
An autosomal recessive nonsyndromic deafness that is characterized by prelingual onset with severe to profound, stable hearing loss and has material basis in mutation in the TMIE gene on chromosome 3p21.
Identifier: DOID:0110512
Synonyms: autosomal recessive deafness 6; AUTOSOMAL RECESSIVE NONSYNDROMIC HEARING LOSS 6; DFNB6; neurosensory nonsyndromic recessive deafness 6; NSRD6; TMIE-RELATED CONDITION
Parent terms: is a autosomal recessive nonsyndromic deafness
